Organism: Rattus norvegicus
Source: Gene Ontology annotations
Aspect: biological process
Evidence codes: IBA biological aspect of ancestor; IDA direct assay; IEA electronic annotation; IEP expression pattern; IMP mutant phenotype; ISO sequence orthology; ISS sequence or structural similarity; NAS non-traceable author statement

Genes annotated directly (33):
- Ncdn (neurochondrin): involved in, IDA PMID:9398642; IBA
- Camk2b (calcium/calmodulin-dependent protein kinase II beta): involved in, IBA
- Grin1 (glutamate ionotropic receptor NMDA type subunit 1): acts upstream of or within, ISO | involved in, NAS PMID:15003177
- Nsmf (NMDA receptor synaptonuclear signaling and neuronal migration factor): involved in, IMP PMID:18303947; IEA
- Grin2d (glutamate ionotropic receptor NMDA type subunit 2D): involved in, NAS PMID:15003177
- Jph3 (junctophilin 3): acts upstream of or within, ISO | involved in, IEA; ISO
- Gsk3b (glycogen synthase kinase 3 beta): involved in, IMP PMID:17329210
- Grin2b (glutamate ionotropic receptor NMDA type subunit 2B): involved in, NAS PMID:15003177
- Grin2a (glutamate ionotropic receptor NMDA type subunit 2A): involved in, NAS PMID:15003177
- Rheb (Ras homolog, mTORC1 binding): involved in, NAS PMID:8206940
- Kcnn2 (potassium calcium-activated channel subfamily N member 2): involved in, IMP PMID:21521760
- Camk2d (calcium/calmodulin-dependent protein kinase II delta): involved in, IBA
- Chrd (chordin): involved in, ISO
- Cpg1 (candidate plasticity gene 1): involved in, IDA PMID:8515813
- Zdhhc2 (zDHHC palmitoyltransferase 2): involved in, IMP PMID:19596852
- Grin2c (glutamate ionotropic receptor NMDA type subunit 2C): involved in, NAS PMID:15003177
- Dlg4 (discs large MAGUK scaffold protein 4): involved in, IMP PMID:19596852; IEA
- Bhlhe40 (basic helix-loop-helix family, member e40): involved in, IEP PMID:9532582; NAS PMID:9532582; IEA
- Vgf (VGF nerve growth factor inducible): involved in, IDA PMID:14645472; IBA
- Camk2a (calcium/calmodulin-dependent protein kinase II alpha): acts upstream of or within, ISO | involved in, ISS; IBA
- Pmch (pro-melanin-concentrating hormone): involved in, IMP PMID:11814630
- Acp4 (acid phosphatase 4): involved in, IEA; ISO
- Mctp1 (multiple C2 and transmembrane domain containing 1): involved in, ISS
- Egr2 (early growth response 2): involved in, IEP PMID:8619872
- Syp (synaptophysin): involved in, NAS PMID:12363201; IBA
- Arc (activity-regulated cytoskeleton-associated protein): involved in, IEP PMID:7857651; IBA
- Star (steroidogenic acute regulatory protein): involved in, IMP PMID:16673174
- Bcan (brevican): involved in, IEP PMID:15935069
- Camk2g (calcium/calmodulin-dependent protein kinase II gamma): involved in, IBA
- Rnf39 (ring finger protein 39): involved in, NAS PMID:11716498
- Mylk2 (myosin light chain kinase 2): involved in, IMP PMID:16515842
- Nog (noggin): involved in, ISO
- Bhlhe41 (basic helix-loop-helix family, member e41): involved in, IEP PMID:9532582; NAS PMID:9532582; IEA

Genes annotated directly: acts upstream of or within, ISO (9):
- Bcl7a (BAF chromatin remodeling complex subunit BCL7A)
- Cntn2 (contactin 2)
- Cpeb1 (cytoplasmic polyadenylation element binding protein 1)
- Ephb2 (Eph receptor B2)
- Hspa12a (heat shock protein family A (Hsp70) member 12A)
- Rac1 (Rac family small GTPase 1)
- Rasgrf1 (RAS protein-specific guanine nucleotide-releasing factor 1)
- S100b (S100 calcium binding protein B)
- Snca (synuclein alpha)

Complexes and other annotated entities (5):
- NMDA receptor complex, GluN1-GluN2B: involved in, NAS PMID:15003177
- NMDA receptor complex, GluN1-GluN2D: involved in, NAS PMID:15003177
- NMDA receptor complex, GluN1-GluN2A-GluN2B: involved in, NAS PMID:15003177
- NMDA receptor complex, GluN1-GluN2A: involved in, NAS PMID:15003177
- NMDA receptor complex, GluN1-GluN2C: involved in, NAS PMID:15003177

Further genes annotated to more specific terms (46):
Rab5a, Kit, Cln3, Kmt2a, Kdr, Syngr1, Rab3gap1, Syt4, Atp1a3, Slc8a2, Bdnf, Nptn, Unc13b, Fcgr2b, Fmr1, Kras, App, Shank3, Fxr2, Nf1, Kcnj10, Rab8a, Shisa9, Lnpep, Plk3,
Agt, Rab3a, Hras, Neto1, Neurl1, Rab5al1, Rims1, Slc4a10, Grm5, Gsg1l, Grik2, Egr1, Ppfia3, Unc13a, Drd2, Grik1, Syngap1, Shisa6, Fxr1, Synpo, Rab11a

GO term: regulation of neuronal synaptic plasticity
A process that modulates neuronal synaptic plasticity, the ability of neuronal synapses to change as circumstances require. They may alter function, such as increasing or decreasing their sensitivity, or they may increase or decrease in actual numbers.
Identifier: GO:0048168
Parent terms: is a regulation of synaptic plasticity
Child terms with annotated genes: regulation of long-term neuronal synaptic plasticity (40); regulation of short-term neuronal synaptic plasticity (19)
